Structure: lung (part 8 of 12)
Species: Mus musculus
Database: Alliance of Genome Resources curated wild-type expression
Identifier: EMAPA:16728
Parent terms: is a organ; part of respiratory system
Child terms with annotated genes: left lung (367); right lung (359); alveolar system (180); lobar bronchus (171); bronchiole (247); lung epithelium (694); lung mesenchyme (456); lung vascular element (201); lung connective tissue (14); lung parenchyma (38); lung rudiment (32); lung lobe (11)
Aspect: anatomical structure
Further genes annotated only to more specific terms: 311

Genes expressed here, continued:
- Mtus2: (TS23, RNA in situ) PMID:21267068
- Muc1: (TS24, northern) PMID:1425334; (TS26, RT-PCR) PMID:1425334; 7 more
- Muc16: (TS28, RT-PCR) PMID:18637025
- Muc20: (TS22, RNA in situ) PMID:30728831
- Muc5ac (mucin 5, subtypes A and C, tracheobronchial/gastric): (TS24, RT-PCR) PMID:31242448; (TS25, RT-PCR) PMID:31242448; 3 more
- Mupc: (TS22, RNA in situ) PMID:14681479
- Musk: (TS22, RNA in situ) PMID:7624144
- Mvk: (TS22, RNA in situ) PMID:14681479
- Mxd1 (MAX dimerization protein 1): (TS28, northern) PMID:7896882
- Mxd4: (TS28, RNA in situ) PMID:9519870
- Mxi1: (TS27, RNase protection) PMID:15467743; (TS28, RNase protection) PMID:15467743
- Myadm: (TS28, northern) PMID:10733104
- Myb: (TS22, RNA in situ) PMID:14681479; (TS28, knock-in reporter) PMID:24194600
- Mybbp1a (MYB binding protein (P160) 1a): (TS22, RNA in situ) PMID:14681479; (TS23, RNA in situ) PMID:21267068
- Mybl1: (TS28, northern) PMID:7813437
- Mybl2: (TS28, northern) PMID:8808690; (TS23, RNA in situ) PMID:8808690
- Myc: (TS27, northern) PMID:8657155; (TS22, RNA in situ) PMID:2911736; 4 more
- Mycl: (TS27, northern) PMID:8657155; (TS20, RNA in situ) PMID:8657155; 1 more
- Mycn: (TS27, RT-PCR) PMID:25912685; (TS27, immunohistochemistry) PMID:17765889; 7 more
- Myg1: (TS28, RT-PCR) PMID:19014353
- Myh10: (TS27, western) PMID:9356462; (TS28, western) PMID:14594953; 1 more
- Myh11: (TS28, knock-in reporter) PMID:33356387; (TS28, RT-PCR); 1 more
- Myh14: (TS28, western) PMID:30044719; (TS28, western) PMID:14594953; 2 more
- Myh9: (TS27, western) PMID:9356462; (TS28, western) PMID:14594953; 2 more
- Myl4: (TS28, RT-PCR)
- Myl6: (TS28, RT-PCR)
- Mylip: (TS22, RNA in situ) PMID:14681479; (TS28, knock-in reporter) PMID:24194600
- Mylk: (TS22, western) PMID:37781225; (TS28, northern) PMID:11029314; 3 more
- Myo10: (TS28, northern) PMID:10799329
- Myo19: (TS22, RNA in situ) PMID:30728831
- Myo1h: (TS28, knock-in reporter) PMID:24194600
- Myo5c: (TS23, RNA in situ) PMID:21267068
- Myo9a: (TS28, northern) PMID:10409426
- Myoc: (TS28, northern) PMID:10320784
- Myocd (myocardin): (TS24, RNA in situ) PMID:12640126; (TS21, RNA in situ) PMID:12397177; 1 more
- Myog: (TS22, RT-PCR) PMID:30622218
- Myom1: (TS22, RNA in situ) PMID:14681479
- Myoparr: (TS22, RT-PCR) PMID:30622218
- Myorg (myogenesis regulating glycosidase (putative)): (TS28, knock-in reporter) PMID:24194600
- Myot: (TS21, RNA in situ) PMID:11335118; (TS18, RNA in situ) PMID:11335118; 2 more
- Myoz2 (myozenin 2): (TS28, northern) PMID:11114196
- Mypop: (TS28, RT-PCR) PMID:15615774
- Myrip: (TS28, RT-PCR) PMID:12221080
- Myzap: (TS28, northern) PMID:20093627; (TS27, RNA in situ) PMID:20093627; 1 more
- N4bp3: (TS28, knock-in reporter) PMID:24194600
- Naa15: (TS28, northern) PMID:11297529
- Naa50: (TS22, RNA in situ) PMID:14681479
- Nabp1: (TS28, RT-PCR) PMID:23459151; (TS27, western) PMID:23459151; 1 more
- Nabp2: (TS28, RT-PCR) PMID:23459151; (TS27, western) PMID:23459151; 1 more
- Naca: (TS28, RT-PCR) PMID:25313962; (TS24, RT-PCR) PMID:25313962
- Nagk: (TS28, northern) PMID:10824116; (TS28, knock-in reporter) PMID:24194600
- Naip1: (TS28, RT-PCR)
- Nampt: (TS22, RNA in situ) PMID:14681479; (TS28, knock-in reporter) PMID:24194600
- Nanog: (TS28, RT-PCR) PMID:20646110
- Nap1l1: (TS28, RT-PCR) PMID:24648372
- Nap1l4: (TS23, RT-PCR) PMID:9618174
- Napsa: (TS28, immunohistochemistry) PMID:14766755; (TS26, western) PMID:12829717; 5 more
- Nars1 (asparaginyl-tRNA synthetase 1): (TS22, RNA in situ) PMID:14681479
- Nat10: (TS23, RNA in situ) PMID:21267068
- Nat8l: (TS28, RT-PCR) PMID:21454531
- Nav1: (TS28, northern) PMID:15797708
- Nav3: (TS24, RNA in situ) PMID:15226823
- Naxe: (TS28, knock-in reporter) PMID:24194600
- Nbas: (TS24, immunohistochemistry) PMID:29929043
- Nbea: (TS28, RT-PCR) PMID:15071111
- Nbl1: (TS28, RNase protection) PMID:9831647
- Nbn: (TS20, RNA in situ) PMID:10915761; (TS28, northern) PMID:10915761; 1 more
- Nbr1 (NBR1, autophagy cargo receptor): (TS28, knock-in reporter) PMID:24194600
- Ncald: (TS28, knock-in reporter) PMID:24194600
- Ncam1: (TS28, northern) PMID:9499389
- Ncapg2: (TS28, northern) PMID:14729962
- Ncbp3: (TS28, knock-in reporter) PMID:24194600
- Ncf1: (TS22, RNA in situ) PMID:14681479
- Nck1: (TS28, northern) PMID:9737977; (TS28, western) PMID:12808099
- Nck2: (TS28, western) PMID:12808099; (TS28, northern) PMID:9737977
- Nckap1: (TS28, RT-PCR) PMID:19015308
- Nckap1l: (TS28, RT-PCR) PMID:19015308
- Nckap5: (TS23, RNA in situ) PMID:21267068
- Ncoa1: (TS28, knock-in reporter) PMID:24194600
- Ncoa2: (TS28, RT-PCR) PMID:19043588; (TS28, northern) PMID:8643509
- Ncoa3: (TS23, RNA in situ) PMID:11087842
- Ncoa4: (TS28, western) PMID:20354146; (TS23, immunohistochemistry) PMID:20354146; 6 more
- Ncoa5: (TS28, knock-in reporter) PMID:24194600; (TS25, northern) PMID:11113208
- Ncoa6 (nuclear receptor coactivator 6): (TS23, RNA in situ) PMID:21267068; (TS23, RNA in situ) PMID:10681503; 2 more
- Ncoa7: (TS28, RT-PCR) PMID:26668325
- Ncor1: (TS22, RNA in situ) PMID:14681479
- Ncor2: (TS19, RNA in situ) PMID:10097068; (TS21, RNA in situ) PMID:10097068
- Ndc1: (TS28, RT-PCR) PMID:24045954
- Nde1: (TS28, northern) PMID:11163258
- Ndn (necdin, MAGE family member): (TS28, western) PMID:10965153; (TS22, RNA in situ) PMID:14681479; 1 more
- Ndrg1: (TS24, RT-PCR) PMID:25912685; (TS28, RT-PCR) PMID:25664690; 1 more
- Ndrg2: (TS28, immunohistochemistry) PMID:16520977; (TS28, western) PMID:16520977; 3 more
- Ndrg4: (TS28, knock-in reporter) PMID:24194600
- Ndst1: (TS28, RT-PCR) PMID:11087757; (TS22, RNA in situ) PMID:14681479
- Ndst2: (TS28, RT-PCR) PMID:11087757
- Ndst4: (TS28, RT-PCR) PMID:11087757
- Ndufa1: (TS22, RNA in situ) PMID:14681479
- Ndufa10 (NADH:ubiquinone oxidoreductase subunit A10): (TS22, RNA in situ) PMID:14681479
- Ndufa12: (TS22, RNA in situ) PMID:14681479
- Ndufa13: (TS22, RNA in situ) PMID:14681479
- Ndufa2: (TS22, RNA in situ) PMID:14681479
- Ndufa6: (TS22, RNA in situ) PMID:14681479
- Ndufa7: (TS22, RNA in situ) PMID:14681479
- Ndufa8: (TS22, RNA in situ) PMID:14681479
- Ndufa9: (TS23, RNA in situ) PMID:21267068; (TS22, RNA in situ) PMID:14681479
- Ndufab1: (TS22, RNA in situ) PMID:14681479
- Ndufb10: (TS22, RNA in situ) PMID:14681479
- Ndufb11: (TS28, northern) PMID:16962385
- Ndufb3: (TS22, RNA in situ) PMID:14681479
- Ndufb7: (TS22, RNA in situ) PMID:14681479
- Ndufb8: (TS22, RNA in situ) PMID:14681479
- Ndufs1: (TS22, RNA in situ) PMID:14681479
- Ndufs2 (NADH:ubiquinone oxidoreductase core subunit S2): (TS22, RNA in situ) PMID:14681479
- Ndufs3: (TS22, RNA in situ) PMID:14681479
- Ndufs4: (TS22, RNA in situ) PMID:14681479
- Ndufs5: (TS22, RNA in situ) PMID:14681479
- Ndufs6: (TS22, RNA in situ) PMID:14681479
- Ndufs7: (TS22, RNA in situ) PMID:14681479
- Ndufv1: (TS28, knock-in reporter) PMID:24194600
- Ndufv2 (NADH:ubiquinone oxidoreductase core subunit V2): (TS22, RNA in situ) PMID:14681479
- Ndufv3: (TS28, RT-PCR) PMID:12466854; (TS22, RNA in situ) PMID:12466854
- Neat1: (TS28, RNA in situ) PMID:21444682; (TS28, RT-PCR) PMID:21444682; 1 more
- Nebl: (TS28, RT-PCR) PMID:36627242
- Nectin4: (TS28, northern) PMID:11544254
- Nedd1: (TS28, northern) PMID:8157664
- Nedd4: (TS19, RT-PCR) PMID:19164599; (TS28, knock-in reporter) PMID:24194600; 2 more
- Nedd8: (TS28, northern) PMID:15183309; (TS28, western) PMID:15183309
- Nedd9: (TS22, RNA in situ) PMID:30728831
- Nefh: (TS28, RT-PCR)
- Nefl: (TS28, RT-PCR)
- Negr1: (TS22, RNA in situ) PMID:14681479
- Neil3: (TS28, RT-PCR) PMID:19170771
- Nek1 (NIMA (never in mitosis gene a)-related expressed kinase 1): (TS28, western) PMID:16603261; (TS28, western) PMID:25030234
- Nek11: (TS28, knock-in reporter) PMID:24194600
- Nek2: (TS28, knock-in reporter) PMID:24194600
- Nek6 (NIMA (never in mitosis gene a)-related expressed kinase 6): (TS22, RNA in situ) PMID:14681479
- Nek7: (TS22, RNA in situ) PMID:14681479; (TS28, knock-in reporter) PMID:24194600
- Nelfa: (TS28, northern) PMID:10409432
- Nemf: (TS28, knock-in reporter) PMID:24194600
- Nenf: (TS28, RT-PCR) PMID:15605373
- Neo1 (neogenin): (TS28, RT-PCR) PMID:9264410; (TS28, northern) PMID:9264410; 3 more
- Nepn: (TS28, RT-PCR) PMID:16990280; (TS28, RT-PCR) PMID:31861348; 1 more
- Nes: (TS28, knock-in reporter) PMID:24194600
- Neu4: (TS28, RT-PCR) PMID:19506080
- Neurl1b: (TS28, northern) PMID:17003037
- Neurod4: (TS22, RNA in situ) PMID:17953485; (TS23, RNA in situ) PMID:21267068
- Neurog1 (neurogenin 1): (TS22, RNA in situ) PMID:17953485
- Nf1: (TS28, northern) PMID:8314000; (TS18, immunohistochemistry) PMID:8314000; 2 more
- Nf2: (TS21, RNA in situ) PMID:8930405; (TS18, immunohistochemistry) PMID:8930405; 5 more
- Nfat5 (nuclear factor of activated T cells 5): (TS25, immunohistochemistry) PMID:11934689
- Nfatc1: (TS28, northern) PMID:9388475; (TS25, RNA in situ) PMID:9388475
- Nfatc2: (TS23, RNA in situ) PMID:21267068
- Nfatc3: (TS28, RT-PCR) PMID:15537664
- Nfatc4 (nuclear factor of activated T cells, cytoplasmic, calcineurin dependent 4): (TS23, RNA in situ) PMID:21267068
- Nfe2l2: (TS23, RNA in situ) PMID:8943040; (TS28, northern) PMID:8943040; 1 more
- Nfia: (TS22, RNA in situ) PMID:14681479; (TS26, RT-PCR) PMID:18324732; 3 more
- Nfib: (TS19, RNA in situ) PMID:9056636; (TS25, RT-PCR) PMID:18324732; 5 more
- Nfic (nuclear factor I/C): (TS28, northern) PMID:9056636; (TS19, RNA in situ) PMID:9056636
- Nfil3 (nuclear factor, interleukin 3, regulated): (TS28, RT-PCR) PMID:19995955; (TS28, knock-in reporter) PMID:24194600
- Nfix: (TS19, RNA in situ) PMID:9056636; (TS26, RT-PCR) PMID:18324732; 3 more
- Nfkb1: (TS22, RNA in situ) PMID:14681479
- Nfkbib: (TS21, immunohistochemistry) PMID:15923614
- Nfrkb: (TS22, RNA in situ) PMID:14681479; (TS23, RNA in situ) PMID:21267068
- Nfs1: (TS22, RNA in situ) PMID:14681479
- Nfu1: (TS28, northern) PMID:12915448
- Nfx1: (TS28, RT-PCR) PMID:12047746
- Nfya: (TS28, western) PMID:8157699
- Ngf (nerve growth factor): (TS28, RT-PCR)
- Ngfr: (TS22, RNA in situ) PMID:14681479; (TS28, knock-in reporter) PMID:24194600
- Nherf1: (TS23, RNA in situ) PMID:21267068
- Nid1: (TS22, northern) PMID:12243745; (TS21, northern) PMID:7925005; 6 more
- Nid2 (nidogen 2): (TS28, northern) PMID:12243745; (TS22, northern) PMID:12243745; 2 more
- Nif3l1: (TS28, northern) PMID:11124544
- Nin: (TS20, knock-in reporter) PMID:24194600; (TS28, knock-in reporter) PMID:24194600
- Nip7: (TS23, RNA in situ) PMID:21267068
- Nipal3: (TS28, northern) PMID:19738379; (TS23, RNA in situ) PMID:21267068
- Nipsnap1 (nipsnap homolog 1): (TS23, RNA in situ) PMID:21267068
- Nisch: (TS28, knock-in reporter) PMID:24194600; (TS28, northern) PMID:11121431
- Nit1: (TS28, western) PMID:16864578
- Nkain4: (TS22, RNA in situ) PMID:14681479
- Nkd1: (TS23, RNA in situ) PMID:21267068; (TS28, northern) PMID:11274398; 1 more
- Nkx2-1: (TS17, immunohistochemistry) PMID:28501476; (TS17, immunohistochemistry) PMID:21924257; 42 more
- Nkx2-3: (TS22, RT-PCR) PMID:30089653
- Nkx2-4: (TS22, RNA in situ) PMID:14681479
- Nkx2-5: (TS20, RT-PCR) PMID:17261658; (TS28, RT-PCR) PMID:17261658; 1 more
- Nkx2-6: (TS28, RT-PCR) PMID:9621431
- Nkx2-9: (TS20, knock-in reporter) PMID:17079460; (TS28, RT-PCR) PMID:17079460; 1 more
- Nle1: (TS28, northern) PMID:16611995; (TS28, RT-PCR) PMID:12383505
- Nlk: (TS28, northern) PMID:9448268
- Nlrp4f: (TS28, RT-PCR) PMID:31575650
- Nmb: (TS28, knock-in reporter) PMID:24194600
- Nmbr: (TS21, RT-PCR) PMID:12959933; (TS28, RT-PCR) PMID:12959933; 7 more
- Nme1: (TS20, knock-in reporter) PMID:12848338; (TS23, RNA in situ) PMID:16082520; 7 more
- Nme2: (TS23, RNA in situ) PMID:16082520; (TS22, RNA in situ) PMID:14681479; 6 more
- Nme3: (TS22, RNA in situ) PMID:14681479; (TS21, RNA in situ) PMID:16082520; 3 more
- Nme4: (TS28, western) PMID:24587121; (TS28, RT-PCR) PMID:24587121; 1 more
- Nme6: (TS28, knock-in reporter) PMID:24194600; (TS22, RNA in situ) PMID:14681479
- Nme7: (TS23, RNA in situ) PMID:21267068; (TS22, RNA in situ) PMID:14681479
- Nmnat1: (TS26, RT-PCR) PMID:23082226
- Nmnat2: (TS26, RT-PCR) PMID:23082226
- Nmnat3: (TS26, RT-PCR) PMID:23082226
- Nmrk2: (TS28, knock-in reporter) PMID:24194600
- Nmt1: (TS21, knock-in reporter) PMID:15753093; (TS21, RNA in situ) PMID:15753093; 1 more
- Nmt2: (TS28, northern) PMID:15753093; (TS21, RNA in situ) PMID:15753093
- Nnat: (TS24, RNA in situ) PMID:15226823; (TS20, RNA in situ) PMID:28705898; 2 more
- Nnt: (TS22, RNA in situ) PMID:14681479
- Noa1: (TS28, northern) PMID:16380119
- Noc2l (NOC2 like nucleolar associated transcriptional repressor): (TS28, RT-PCR) PMID:16322561
- Noc4l: (TS28, RT-PCR) PMID:28012024
- Nod1: (TS23, RNA in situ) PMID:10329646
- Nog: (TS17, RNA in situ) PMID:19393343; (TS20, RT-PCR) PMID:21750028
- Nol12: (TS28, northern) PMID:16430885
- Nol3: (TS28, RT-PCR) PMID:15537664
- Nol6: (TS28, western) PMID:11895476
- Nop10: (TS28, knock-in reporter) PMID:24194600
- Nos1: (TS28, RT-PCR)
- Nos2: (TS28, RT-PCR)
- Nos3: (TS28, RT-PCR); (TS22, RNA in situ) PMID:14681479
- Notch1: (TS22, RT-PCR) PMID:22955271; (TS27, northern) PMID:1426644; 6 more
- Notch2: (TS28, RT-PCR); (TS28, RT-PCR) PMID:19020777
- Notch3: (TS28, knock-in reporter) PMID:24194600; (TS28, northern) PMID:7918097; 6 more
- Notch4 (notch 4): (TS28, RT-PCR)
- Notum: (TS22, RNA in situ) PMID:29428562
- Nova2: (TS23, RNA in situ) PMID:21267068; (TS28, western) PMID:9789075; 1 more
- Npas1: (TS25, RT-PCR) PMID:17110583; (TS26, immunohistochemistry) PMID:17110583; 9 more
- Npc1: (TS28, northern) PMID:9211850
- Npepps (aminopeptidase puromycin sensitive): (TS22, RNA in situ) PMID:14681479
- Npff: (TS28, RT-PCR) PMID:16515822
- Nphp1: (TS28, knock-in reporter) PMID:24194600; (TS28, RT-PCR) PMID:10739664
- Npm3: (TS28, northern) PMID:9177783
- Npnt: (TS17, RNA in situ) PMID:21924257; (TS23, RNA in situ) PMID:19944102; 2 more
- Npr1: (TS22, RNA in situ) PMID:14681479
- Npr2: (TS22, RNA in situ) PMID:14681479
- Npr3: (TS28, knock-in reporter) PMID:24194600
- Nprl3 (nitrogen permease regulator-like 3): (TS28, northern) PMID:8838797
- Nptn: (TS28, knock-in reporter) PMID:24194600
- Npy1r: (TS28, northern) PMID:8530415
- Nr0b1: (TS28, RT-PCR) PMID:8756567
- Nr1d2: (TS28, northern) PMID:7838156; (TS22, RNA in situ) PMID:14681479
- Nr1h3: (TS28, knock-in reporter) PMID:24194600
- Nr2c2: (TS28, RT-PCR)
- Nr2f1: (TS20, RNA in situ) PMID:7708064
- Nr2f2 (nuclear receptor subfamily 2, group F, member 2): (TS23, RNA in situ) PMID:21267068; (TS23, RNA in situ) PMID:7626501; 3 more
- Nr2f6: (TS22, RNA in situ) PMID:14681479
- Nr3c1: (TS24, RNA in situ) PMID:21050473; (TS23, western) PMID:8726224; 14 more
- Nr4a1: (TS28, northern) PMID:1491694; (TS27, RT-PCR) PMID:16869965
- Nr4a2: (TS22, RNA in situ) PMID:14681479
- Nr4a3: (TS28, northern) PMID:10701778; (TS28, RT-PCR) PMID:10701778
- Nr5a1 (nuclear receptor subfamily 5, group A, member 1): (TS28, RT-PCR) PMID:18325326
- Nr6a1: (TS28, RT-PCR) PMID:19164181
- Nrarp: (TS28, northern) PMID:11783997
- Nras: (TS28, RT-PCR) PMID:28117393; (TS24, RT-PCR) PMID:28117393; 4 more
- Nrbp2: (TS28, knock-in reporter) PMID:24194600
- Nrcam: (TS22, RNA in situ) PMID:14681479
- Nrdc: (TS24, RNA in situ) PMID:9479496; (TS28, RT-PCR) PMID:21574244; 1 more
- Nrep: (TS24, RNA in situ) PMID:15226823
- Nrip1: (TS22, RNA in situ) PMID:14681479; (TS22, RNA in situ) PMID:12466854; 2 more
- Nrm: (TS26, western) PMID:28600179
- Nrn1 (neuritin 1): (TS28, northern) PMID:16081067; (TS28, RT-PCR) PMID:18265009
- Nrn1l: (TS28, RT-PCR) PMID:18265009
- Nron: (TS28, RT-PCR) PMID:16141075; (TS28, northern) PMID:16141075
- Nrp1: (TS27, RT-PCR) PMID:11025205; (TS20, RT-PCR) PMID:11025205; 3 more
- Nrp2: (TS22, RT-PCR) PMID:22955271; (TS23, RNA in situ) PMID:9331348
- Nrtn: (TS22, RNA in situ) PMID:14681479
- Nsd2: (TS22, RNA in situ) PMID:14681479
- Nsd3: (TS28, knock-in reporter) PMID:24194600
- Nsdhl: (TS22, immunohistochemistry) PMID:19631568
- Nsf: (TS28, knock-in reporter) PMID:24194600; (TS27, western) PMID:37113766; 1 more
- Nsmce3: (TS27, RT-PCR) PMID:11782285; (TS28, northern) PMID:11782285; 1 more
- Nsmf: (TS28, northern) PMID:15018815
- Nsun5: (TS28, knock-in reporter) PMID:24194600
- Nsun7: (TS28, knock-in reporter) PMID:24194600
- Nt5c: (TS28, knock-in reporter) PMID:24194600
- Nt5c2: (TS22, RNA in situ) PMID:14681479
- Nt5c3: (TS28, northern) PMID:11180800
- Nt5dc2: (TS23, RNA in situ) PMID:21267068
- Nt5dc3: (TS28, western) PMID:15827139
- Nt5e: (TS28, RT-PCR)
- Nt5m: (TS22, RNA in situ) PMID:14681479
- Ntan1 (N-terminal Asn amidase): (TS28, RT-PCR); (TS22, RNA in situ) PMID:14681479
- Ntaq1: (TS28, knock-in reporter) PMID:24194600
- Ntf3: (TS22, RNA in situ) PMID:14681479
- Ntm: (TS22, RNA in situ) PMID:14681479
- Ntn1 (netrin 1): (TS23, RT-PCR) PMID:12799072; (TS19, RNA in situ) PMID:15186747; 15 more
- Ntn3: (TS19, RNA in situ) PMID:15186747; (TS22, RNA in situ) PMID:10366627; 1 more
- Ntn4: (TS20, RNA in situ) PMID:15186747; (TS28, northern) PMID:10940631; 2 more
- Ntng2: (TS28, northern) PMID:11804778
- Ntrk2: (TS28, northern) PMID:2555172
- Ntrk3: (TS22, RNA in situ) PMID:14681479
- Nub1: (TS28, knock-in reporter) PMID:24194600
- Nubp1: (TS26, RT-PCR) PMID:23028652; (TS28, northern) PMID:10486206; 1 more
- Nubp2: (TS28, northern) PMID:10486206; (TS22, RT-PCR) PMID:23028652; 1 more
- Nudc: (TS22, RNA in situ) PMID:14681479
- Nudt11: (TS23, RNA in situ) PMID:21267068
- Nudt16 (nudix hydrolase 16): (TS28, northern) PMID:21070968; (TS28, western) PMID:21070968
- Nudt2: (TS22, RNA in situ) PMID:14681479
- Nudt21: (TS22, RNA in situ) PMID:14681479
- Nudt5: (TS22, RNA in situ) PMID:14681479
- Nuf2: (TS22, RNA in situ) PMID:14681479
- Numb: (TS28, western) PMID:10551880
- Numbl: (TS28, northern) PMID:9169836; (TS28, western) PMID:10551880
- Nup153: (TS28, western) PMID:14697343
- Nup210: (TS28, northern) PMID:14697343; (TS28, western) PMID:14697343
- Nup214 (nucleoporin 214): (TS28, western) PMID:14697343
- Nup37: (TS28, knock-in reporter) PMID:24194600
- Nup50: (TS28, western) PMID:10891500
- Nup62: (TS28, northern) PMID:14697343; (TS28, western) PMID:14697343
- Nupr1: (TS28, RT-PCR) PMID:16374777
- Nusap1: (TS21, RNA in situ) PMID:20807801; (TS28, northern) PMID:20807801; 2 more
- Nutf2 (nuclear transport factor 2): (TS23, RNA in situ) PMID:21267068; (TS28, knock-in reporter) PMID:24194600
- Nwd1: (TS28, western) PMID:30004576
- Nxf1: (TS28, RT-PCR) PMID:23675524
- Nxf2: (TS28, RT-PCR) PMID:11566096
- Nxf7: (TS28, RT-PCR) PMID:11566096
- Nxn: (TS28, northern) PMID:9119370; (TS28, knock-in reporter) PMID:24194600
- Nxpe2: (TS23, RNA in situ) PMID:21267068
- Oas1d: (TS27, RT-PCR) PMID:17567914
- Oas1e: (TS28, RT-PCR) PMID:31322925
- Oat: (TS22, RNA in situ) PMID:14681479
- Oaz1: (TS28, RT-PCR)
- Ocln: (TS22, RNA in situ) PMID:14681479; (TS28, western) PMID:10648241; 1 more
- Ocrl: (TS28, northern) PMID:9593760
- Odc1: (TS28, knock-in reporter) PMID:24194600; (TS22, RNA in situ) PMID:14681479
- Odf2: (TS28, RT-PCR) PMID:17078042
- Ofd1: (TS28, RNA in situ) PMID:11179005
- Oga (O-GlcNAcase): (TS28, western) PMID:22314054
- Ogdh: (TS28, RT-PCR) PMID:16901643; (TS22, RNA in situ) PMID:17626619; 1 more
- Ogn (osteoglycin): (TS28, knock-in reporter) PMID:24194600
- Ogt: (TS22, RNA in situ) PMID:14681479; (TS28, western) PMID:22314054
- Oip5os1: (TS28, RT-PCR) PMID:29887379
- Olr1: (TS28, RT-PCR) PMID:18474940
- Ooep: (TS23, RNA in situ) PMID:21267068
- Opa1: (TS25, immunohistochemistry) PMID:15161824
- Opa3: (TS28, western) PMID:21613372
- Ophn1: (TS24, RNA in situ) PMID:12932438
- Oplah: (TS28, knock-in reporter) PMID:24194600
- Oprd1: (TS28, RT-PCR)
- Oprk1: (TS28, RT-PCR)
- Oprl1: (TS28, RT-PCR)
- Optn: (TS28, northern) PMID:15607428
- Or10ad1c: (TS23, RNA in situ) PMID:21267068
- Orai1 (ORAI calcium release-activated calcium modulator 1): (TS28, RT-PCR) PMID:27399837
- Orc2: (TS28, northern) PMID:8808289
- Orc5: (TS23, RNA in situ) PMID:21267068
- Ormdl3: (TS28, RT-PCR) PMID:29536159
- Os9: (TS22, RNA in situ) PMID:14681479
- Osbp: (TS28, RT-PCR) PMID:12215260
- Osbpl10: (TS28, RT-PCR) PMID:12215260
- Osbpl11: (TS28, RT-PCR) PMID:12215260
- Osbpl1a: (TS28, RT-PCR) PMID:12215260
- Osbpl2: (TS28, RT-PCR) PMID:12215260
- Osbpl3: (TS28, RT-PCR) PMID:12215260
- Osbpl5: (TS22, RT-PCR) PMID:12102730; (TS28, RT-PCR) PMID:12215260; 1 more
- Osbpl6: (TS28, RT-PCR) PMID:12215260
- Osbpl7: (TS28, RT-PCR) PMID:12215260
- Osbpl8: (TS28, RT-PCR) PMID:27399837; (TS28, RT-PCR) PMID:12215260
- Osbpl9 (oxysterol binding protein-like 9): (TS28, RT-PCR) PMID:12215260
- Osmr: (TS28, RNA in situ) PMID:12049776
- Osr2: (TS28, RT-PCR) PMID:15670784; (TS28, RT-PCR) PMID:23872338
- Otp: (TS22, RNA in situ) PMID:14681479
- Otub1: (TS26, western) PMID:34793600; (TS28, western) PMID:34793600
- Otud4: (TS28, knock-in reporter) PMID:24194600
- Otud6b: (TS20, knock-in reporter) PMID:28343629
- Otulin: (TS28, western) PMID:27523608
- Otx1: (TS22, RNA in situ) PMID:14681479; (TS22, RNA in situ) PMID:17953485
- Otx2: (TS28, RT-PCR) PMID:15703187; (TS22, RNA in situ) PMID:14681479
- Ovgp1: (TS28, RT-PCR) PMID:28431248
- Ovol1: (TS28, knock-in reporter) PMID:24194600
- Oxr1 (oxidation resistance 1): (TS28, RT-PCR) PMID:26668325
- Oxsm: (TS22, RNA in situ) PMID:14681479
- Oxtr: (TS28, knock-in reporter) PMID:24194600
- P2rx3: (TS22, immunohistochemistry) PMID:12351197
- P2rx4: (TS28, knock-in reporter) PMID:24194600
- P2rx5: (TS25, immunohistochemistry) PMID:23271560; (TS21, immunohistochemistry) PMID:23271560; 1 more
- P2rx6: (TS28, knock-in reporter) PMID:24194600
- P2ry1: (TS28, RT-PCR)
- P2ry2: (TS28, RT-PCR) PMID:23590306; (TS26, RT-PCR) PMID:23590306; 1 more
- P3h1: (TS28, RT-PCR) PMID:19652424
- P3h2 (prolyl 3-hydroxylase 2): (TS23, RNA in situ) PMID:21267068; (TS28, RT-PCR) PMID:19652424
- P3h3: (TS28, northern) PMID:19652424; (TS28, RT-PCR) PMID:19652424
- P3h4: (TS22, RNA in situ) PMID:14681479
- P4ha1: (TS27, RT-PCR) PMID:41999892; (TS28, RT-PCR) PMID:41999892
- P4ha2: (TS28, RT-PCR) PMID:41999892; (TS27, RT-PCR) PMID:41999892
- P4ha3: (TS27, RT-PCR) PMID:41999892; (TS28, RT-PCR) PMID:41999892; 2 more
- P4hb: (TS22, RNA in situ) PMID:14681479
- Pabpc1: (TS27, RT-PCR) PMID:28653618; (TS28, immunohistochemistry) PMID:30302808; 6 more
- Pabpc6: (TS23, RNA in situ) PMID:21267068
- Pafah1b1: (TS22, RNA in situ) PMID:14681479; (TS28, western) PMID:29404402
- Pafah1b2 (platelet-activating factor acetylhydrolase, isoform 1b, subunit 2): (TS28, RT-PCR); (TS22, RNA in situ) PMID:14681479
- Pafah1b3 (platelet-activating factor acetylhydrolase, isoform 1b, subunit 3): (TS28, RT-PCR)
- Pafah2: (TS22, RNA in situ) PMID:14681479
- Paics: (TS22, RNA in situ) PMID:14681479
- Pak1: (TS22, RNA in situ) PMID:14681479
- Pak3: (TS28, northern) PMID:10352232
- Pak4: (TS22, RNA in situ) PMID:14681479
- Pald1: (TS28, knock-in reporter) PMID:22354871; (TS28, western) PMID:22354871
- Palld (palladin, cytoskeletal associated protein): (TS28, RT-PCR) PMID:18924229
- Pam16: (TS28, immunohistochemistry) PMID:12704206
- Pank1: (TS22, RNA in situ) PMID:14681479
- Pank3: (TS22, RNA in situ) PMID:14681479; (TS28, knock-in reporter) PMID:24194600
- Pank4: (TS22, RNA in situ) PMID:14681479
- Panx1: (TS28, RT-PCR) PMID:31202927; (TS23, RNA in situ) PMID:28705898; 1 more
- Panx2 (pannexin 2): (TS28, RT-PCR) PMID:31202927
- Panx3: (TS28, RT-PCR) PMID:31202927
- Paox: (TS28, RT-PCR) PMID:12660232
- Papola: (TS22, RNA in situ) PMID:14681479
- Pappa: (TS27, RT-PCR) PMID:14973274; (TS28, RT-PCR) PMID:21586553
- Pappa2: (TS28, RT-PCR) PMID:21586553
- Papss1: (TS22, RNA in situ) PMID:14681479
- Paqr6: (TS23, RNA in situ) PMID:21267068
- Paqr7: (TS28, knock-in reporter) PMID:24194600; (TS28, RT-PCR) PMID:21574244; 1 more
- Paral1: (TS23, RNA in situ) PMID:21267068
- Pard3: (TS28, knock-in reporter) PMID:24194600
- Pard6a: (TS28, RT-PCR) PMID:15537664
- Parg: (TS28, knock-in reporter) PMID:24194600
- Parp16: (TS28, knock-in reporter) PMID:24194600
- Parp2: (TS28, northern) PMID:10364231
- Parp8: (TS28, knock-in reporter) PMID:24194600; (TS23, RNA in situ) PMID:21267068
- Parpbp: (TS28, knock-in reporter) PMID:24194600
- Parva: (TS28, northern) PMID:11171322; (TS22, RNA in situ) PMID:14681479
- Patz1: (TS25, RNA in situ) PMID:22886576; (TS28, knock-in reporter) PMID:24194600; 2 more
- Pawr: (TS28, knock-in reporter) PMID:24194600
- Pax6: (TS23, RNA in situ) PMID:21267068; (TS22, RNA in situ) PMID:17953485; 2 more
- Pax7: (TS23, RNA in situ) PMID:21267068; (TS22, RNA in situ) PMID:17953485; 1 more
- Pax8: (TS27, RNase protection) PMID:9205117; (TS27, nuclease S1) PMID:9205117
- Paxbp1: (TS22, RNA in situ) PMID:14681479; (TS22, RNA in situ) PMID:12466854; 1 more
- Paxx: (TS28, western) PMID:27798842
- Pbk: (TS22, RNA in situ) PMID:14681479
- Pbx1: (TS20, immunohistochemistry) PMID:11118899; (TS26, RT-PCR) PMID:32001436; 1 more
- Pbx2: (TS28, RT-PCR) PMID:11335119
- Pbx3: (TS28, RT-PCR) PMID:11335119; (TS28, knock-in reporter) PMID:24194600
- Pcbd1: (TS23, RNA in situ) PMID:21267068
- Pcbp3: (TS28, RT-PCR) PMID:12466854; (TS22, RNA in situ) PMID:14681479
- Pccb: (TS28, knock-in reporter) PMID:24194600
- Pcdh1: (TS23, RNA in situ) PMID:18729229; (TS28, RT-PCR) PMID:18729229; 1 more
- Pcdh17: (TS22, RNA in situ) PMID:14681479
- Pcdh18: (TS28, northern) PMID:11716507; (TS28, knock-in reporter) PMID:24194600
- Pcdh9: (TS22, RNA in situ) PMID:14681479
- Pcdha: (TS22, RNA in situ) PMID:14681479
- Pcdhg: (TS22, RNA in situ) PMID:14681479
- Pcgf1: (TS28, knock-in reporter) PMID:24194600; (TS28, northern) PMID:11287196
- Pcgf2: (TS28, knock-in reporter) PMID:24194600
- Pcid2: (TS24, RNA in situ) PMID:15226823
- Pck2: (TS22, RNA in situ) PMID:14681479
- Pclaf: (TS19, RNA in situ) PMID:16815099; (TS20, RNA in situ) PMID:28705898; 1 more
- Pcna: (TS28, western) PMID:20807801; (TS23, western) PMID:35682694; 11 more
- Pcnt: (TS28, RT-PCR) PMID:8124707; (TS28, RT-PCR) PMID:12466854; 2 more
- Pcnx3: (TS28, knock-in reporter) PMID:24194600
- Pcp4: (TS22, RNA in situ) PMID:14681479; (TS28, RT-PCR) PMID:12466854
- Pcp4l1: (TS28, knock-in reporter) PMID:24194600
- Pcsk5: (TS28, knock-in reporter) PMID:24194600; (TS23, RNA in situ) PMID:16354705; 5 more
- Pcsk6: (TS22, RNA in situ) PMID:30728831; (TS23, RNA in situ) PMID:21267068
- Pctp: (TS23, RT-PCR) PMID:26048993; (TS20, RT-PCR) PMID:26048993; 11 more
- Pcx: (TS28, knock-in reporter) PMID:24194600; (TS22, RNA in situ) PMID:14681479
- Pcyox1: (TS22, RNA in situ) PMID:14681479
- Pcyt1a: (TS28, RT-PCR) PMID:12842190; (TS28, RT-PCR) PMID:15798219; 1 more
- Pcyt1b: (TS28, RT-PCR) PMID:12842190; (TS28, RT-PCR) PMID:15798219; 2 more
- Pcyt2: (TS22, RNA in situ) PMID:14681479; (TS28, RT-PCR) PMID:24703999
- Pdcd10: (TS22, RNA in situ) PMID:16455310
- Pde1a: (TS22, RNA in situ) PMID:14681479
- Pde1b: (TS28, RT-PCR)
- Pde1c: (TS28, RT-PCR)
- Pde2a (phosphodiesterase 2A, cGMP-stimulated): (TS22, RNA in situ) PMID:14681479
- Pde3a: (TS22, RNA in situ) PMID:14681479
- Pde3b: (TS22, RNA in situ) PMID:14681479
- Pde4a: (TS22, RNA in situ) PMID:14681479
- Pde4b: (TS22, RNA in situ) PMID:14681479
- Pde4d: (TS22, RNA in situ) PMID:14681479; (TS20, RNA in situ) PMID:24220334; 2 more
- Pde4dip: (TS22, RNA in situ) PMID:14681479; (TS28, knock-in reporter) PMID:24194600
- Pde5a: (TS22, RNA in situ) PMID:14681479
- Pde6d: (TS22, RNA in situ) PMID:14681479
- Pde7a (phosphodiesterase 7A): (TS28, RT-PCR) PMID:11027622; (TS22, RNA in situ) PMID:14681479
- Pde7b: (TS28, northern) PMID:10872825
- Pde8a: (TS28, knock-in reporter) PMID:24194600; (TS28, northern) PMID:9671792
- Pde8b: (TS22, RNA in situ) PMID:14681479
- Pde9a: (TS22, RNA in situ) PMID:14681479; (TS23, RNA in situ) PMID:21267068; 1 more
- Pdgfa: (TS28, knock-in reporter) PMID:25166724; (TS25, knock-in reporter) PMID:25166724; 3 more
- Pdgfb: (TS22, immunohistochemistry) PMID:15580568; (TS24, immunohistochemistry) PMID:15580568; 2 more
- Pdgfra: (TS28, immunohistochemistry) PMID:36920550; (TS28, immunohistochemistry) PMID:23499552; 18 more
- Pdgfrb: (TS28, knock-in reporter) PMID:24194600; (TS24, immunohistochemistry) PMID:15580568; 3 more
- Pdha1 (pyruvate dehydrogenase E1 alpha 1): (TS22, RNA in situ) PMID:14681479
- Pdhb: (TS22, RNA in situ) PMID:14681479
- Pdhx: (TS28, northern) PMID:10568747
- Pdia3: (TS28, RT-PCR)
- Pdk1: (TS28, RT-PCR) PMID:31202927; (TS22, RNA in situ) PMID:14681479
- Pdk3: (TS22, RNA in situ) PMID:14681479
- Pdk4 (pyruvate dehydrogenase kinase, isoenzyme 4): (TS28, knock-in reporter) PMID:24194600; (TS25, RT-PCR) PMID:22154759; 2 more
- Pdlim1: (TS28, RT-PCR) PMID:11596114
- Pdpk1: (TS28, northern) PMID:10075713
- Pdpn: (TS21, RT-PCR) PMID:23466739; (TS28, RT-PCR) PMID:17340620; 24 more
- Pds5a: (TS22, RNA in situ) PMID:14681479
- Pds5b: (TS22, RNA in situ) PMID:14681479; (TS28, RT-PCR) PMID:17652350
- Pdx1: (TS16, RT-PCR) PMID:15576401; (TS28, RT-PCR)
- Pdxk: (TS22, RNA in situ) PMID:14681479; (TS23, RNA in situ) PMID:21267068; 1 more
- Pdzd8: (TS28, knock-in reporter) PMID:24194600
- Pdzk1: (TS27, RT-PCR) PMID:17567914
- Pdzrn3: (TS28, northern) PMID:17576800
- Pea15a: (TS28, western) PMID:7861130
- Pecam1 (platelet/endothelial cell adhesion molecule 1): (TS26, RNA in situ) PMID:34927678; (TS25, immunohistochemistry) PMID:25505152; 24 more
- Peg10: (TS22, RT-PCR) PMID:15716091; (TS28, RT-PCR) PMID:15716091
- Peg12: (TS28, RT-PCR) PMID:11779183; (TS23, RNA in situ) PMID:21267068
- Peg3: (TS28, RT-PCR) PMID:8563758; (TS27, RT-PCR) PMID:8563758
- Peli1: (TS28, knock-in reporter) PMID:24194600; (TS23, RNA in situ) PMID:21267068
- Peli2: (TS28, northern) PMID:12370331
- Pelo: (TS28, western) PMID:30707697
- Pemt (phosphatidylethanolamine N-methyltransferase): (TS28, RT-PCR) PMID:15798219
- Penk: (TS28, RT-PCR)
- Pepd: (TS23, RNA in situ) PMID:21267068; (TS28, RT-PCR)
- Per2: (TS22, RNA in situ) PMID:14681479; (TS23, RNA in situ) PMID:21267068
